ZFYVE26
Homo sapiens, Enrichr library Enrichr Submissions TF-Gene Coocurrence

Set type: genes that most often occur with a transcription factor in gene lists submitted by users
Resource: http://amp.pharm.mssm.edu/Enrichr

Genes (299):
ABCA1, ABCC5, ACSL1, ACTN1, ADAR, AFF1, AFF4, AGO2, AHNAK, AKAP13, ANKFY1, ANKRD12, ARFGEF2, ARID1A, ARID5B, ARRDC3, ATF3, ATM, ATP1B1, ATP2B4, ATP6V0A1, ATXN1, AURKB, B4GALT5, BAZ1A,
BAZ2A, BAZ2B, BCL6, BHLHE40, BMPR2, BRWD1, BTG1, BTG2, CBLB, CCND1, CCND2, CCNG2, CD44, CDK6, CDKN1A, CEBPB, CELSR1, CEMIP2, CHD6, CHD9, CHEK2, CITED2, COL4A1, COLEC11, CPEB4,
CREB3L2, CREBBP, CREBRF, CRIM1, CTDSP2, CTSA, CTSB, CTSD, CXCL10, DAAM1, DDIT4, DDR2, DHX8, DICER1, DIDO1, DLC1, DNPEP, DOP1B, DPYSL2, DST, DUSP1, DUSP5, DUSP6, DYNC1H1, EFNA2,
EGR1, EP300, EPAS1, EPRS1, FADS1, FANCA, FASN, FAT1, FBXO32, FEM1C, FKBP5, FLNB, FN1, FNDC3A, FNDC3B, FNIP2, FOS, FOXN3, FOXO3, FRYL, FYCO1, GBP2, GDF15, GNS, GPI,
GPNMB, GRN, GSE1, HBP1, HECA, HEG1, HHAT, HIVEP2, HMOX1, HOOK1, HOOK2, HOOK3, HTT, IFI44, IFIH1, IFIT1, IFIT2, IFIT3, IGF1R, IGF2R, IL6ST, INSIG1, IQGAP1, IQGAP2, IRF1,
IRF9, IRS1, IRS2, ISG20, ITGA6, ITM2C, ITPR1, ITPR2, ITPR3, JAG1, JARID2, JMJD1C, JUN, JUNB, KDM5B, KDM6B, KIF1B, KLF4, KLF6, KLF9, KLHL24, KMT2A, KMT2C, LCOR, LDLR,
LGALS3BP, LHFPL2, LIMA1, LIPA, LPIN1, LPP, LRIG1, LRP1, LYST, MACF1, MAP3K1, MARCKS, MCL1, MED13L, MELTF, MKNK2, MRTFA, MT2A, MTUS1, MXD1, MYC, MYCBP2, MYH9, MYO10, MYOF,
NABP1, NAPSA, NAV1, NAV2, NCOA1, NCOA2, NCOA3, NCOR2, NDRG1, NEDD4L, NEDD9, NEURL1, NFAT5, NFKBIA, NIBAN1, NOTCH2, NPC1, NRP2, OPTN, PARP12, PARP14, PARP9, PCDHB16, PDE4B, PDE4DIP,
PDPK1, PFKFB3, PHLDA1, PIGU, PIK3C2B, PIK3R1, PIM1, PITRM1, PKN1, PLEC, PLPP3, PLXNA1, PML, POLR1B, POLR1G, PRG2, PRKCSH, PRNP, PSAP, PTP4A3, PXDN, RERE, REV3L, RGL1, RHOB,
RIGI, RNF213, RRAGD, RSAD2, SAMD9L, SAMHD1, SASH1, SAT1, SCARB2, SEC16A, SERPINB8, SGK1, SH3PXD2A, SLC38A2, SLC43A2, SLC6A6, SLC7A5, SMAD3, SMG1, SORL1, SORT1, SOX4, SP100, SPEN, SQSTM1,
SRCAP, SSH2, STAT1, STAT2, STAT3, SVIL, SYNE2, TANC2, TENT5A, TET2, TFRC, TGFBR2, THBS1, TMEM140, TNFAIP3, TNRC6A, TNRC6B, TNS1, TNS3, TPP1, TRAF3, TRAK1, TRIB1, TRIO, TRRAP,
TSC1, TXNIP, UBR4, ULK1, UTRN, VPS13C, VPS13D, VSIG2, WDFY3, WDR81, WNK1, XRN1, YPEL2, ZC3HAV1, ZCCHC14, ZCCHC2, ZFHX3, ZFP36L1, ZFP36L2, ZMAT3, ZMIZ1, ZMYND8, ZNFX1, ZZEF1
